Gene list: GOBP_ZINC_ION_IMPORT_INTO_ORGANELLE
Species: Mus musculus
Database: MSigDB 2026.2.Mm, GO biological process
Description: zinc ion import into organelle
Exact source: GO:0062111

Members (13):
- Slc30a7 (solute carrier family 30 (zinc transporter), member 7)
- Ap3b1 (adaptor-related protein complex 3, beta 1 subunit)
- Slc30a3 (solute carrier family 30 (zinc transporter), member 3)
- Slc30a2 (solute carrier family 30 (zinc transporter), member 2)
- Tmem163 (transmembrane protein 163)
- Slc30a6 (solute carrier family 30 (zinc transporter), member 6)
- Slc30a1 (solute carrier family 30 (zinc transporter), member 1)
- Ap3b2 (adaptor-related protein complex 3, beta 2 subunit)
- Slc30a4 (solute carrier family 30 (zinc transporter), member 4)
- Slc30a8 (solute carrier family 30 (zinc transporter), member 8)
- Slc30a10 (solute carrier family 30, member 10)
- Slc30a5 (solute carrier family 30 (zinc transporter), member 5)
- Ap3d1 (adaptor-related protein complex 3, delta 1 subunit)
